Organism: Mus musculus (genes given as human orthologs)
Source: Harmonizome dataset ChEA Transcription Factor Binding Site Profiles
Set type: transcription factor binding site profile
Association: gene-transcription factor binding site profile associations from low-throughput or high-throughput transcription factor functional studies
Measurement: association by data aggregation

Genes (1562):
AARS1, ABCA17P, ABCA3, ABCA7, ABCC4, ABCE1, ABHD11, ABHD16B, ABHD17B, ABHD18, ABTB2, ACAA1, ACBD4, ACMSD, ACO2, ACOT7, ACOXL, ACTG1, ACTR10, ACTR2, ADAM19, ADAMTS13, ADAMTS6, ADAP1, ADAP2,
ADARB1, ADD1, ADD3, ADGRG4, ADM, ADO, ADORA2A, ADORA3, ADPRHL1, ADPRM, AEBP2, AFF4, AGAP3, AGER, AGFG1, AHDC1, AHI1, AHNAK, AIF1, AIG1, AIMP2, AJUBA, AKAP10, AKAP13, AKAP7,
ALDH16A1, ALDH18A1, ALG14, ALOXE3, ALPK1, ALS2, AMHR2, AMIGO1, AMIGO2, AMN1, AMZ2, ANAPC1, ANKIB1, ANKMY1, ANKRD44, ANKRD61, ANKRD65, ANKS1A, ANO9, ANXA1, ANXA13, ANXA5, ANXA7, AP1M1, AP1M2,
AP1S1, AP3D1, APAF1, APOBEC3B, APOF, APOL6, ARF4, ARF6, ARHGAP17, ARHGAP25, ARHGAP30, ARHGAP35, ARHGAP45, ARHGEF3, ARHGEF5, ARHGEF9, ARID3A, ARID5A, ARID5B, ARIH1, ARIH2, ARL1, ARL10, ARL13B, ARL5B,
ARMCX3, ARMCX6, ARRDC2, ASB2, ASTE1, ASXL1, ATAD5, ATF3, ATF6, ATF7IP, ATG13, ATG2A, ATN1, ATP11B, ATP13A2, ATP2A2, ATP5F1D, ATP5MC1, ATP5PO, ATP6V0D2, ATP6V1A, ATP8B4, ATRIP, ATXN7L2, AXL,
B2M, B3GNT1, B3GNT8, B4GALNT1, B4GALNT4, B4GALT5, BABAM2, BANP, BARD1, BARX1, BATF2, BATF3, BBIP1, BBS12, BBS9, BCKDHB, BCL11B, BCL2A1, BCL2L1, BCL2L11, BCL6, BCLAF1, BCO2, BEST1, BET1,
BHLHE40, BICDL1, BIRC3, BIRC6, BLTP2, BLTP3B, BMPER, BMPR1A, BNIP2, BOLA1, BOLA2, BPHL, BRCA1, BRD2, BRS3, BST2, BTBD9, BYSL, C11orf86, C11orf97, C12orf56, C12orf57, C14orf93, C16orf96, C19orf12,
C19orf47, C1D, C1orf146, C1S, C21orf91, C2CD3, C3, C3orf18, C5orf24, C6orf15, C9orf43, C9orf85, CA11, CA12, CA5A, CABCOCO1, CABLES2, CALHM2, CALHM6, CALR, CAMK2A, CAMSAP2, CAMTA1, CAPN13, CAPRIN1,
CAPZA1, CASP1, CASP3, CASP8, CASS4, CAST, CATSPER2, CBARP, CBFB, CBLB, CCDC150, CCDC43, CCDC6, CCDC77, CCDC85B, CCDC88A, CCND2, CCND3, CCNF, CCNL1, CCNT2, CCR4, CCR7, CD226, CD247,
CD274, CD300LB, CD40LG, CD47, CD52, CD53, CD69, CD82, CD83, CD86, CDC123, CDC20, CDC37, CDC50A, CDC6, CDC7, CDH17, CDHR5, CDK19, CDK9, CDKN2D, CDS2, CDYL2, CEBPD, CELA1,
CELF6, CENATAC, CENPL, CENPM, CENPP, CEP128, CEP95, CFAP100, CHD2, CHIT1, CHKB, CHLSN, CHMP4B, CHST15, CHSY1, CIB3, CIC, CIPC, CISH, CLCF1, CLDND1, CLDND2, CLIC1, CLPX, CMC1,
CMSS1, CMTM6, CNDP2, CNGA4, CNIH4, CNOT4, CNPY1, COMTD1, COPG1, COPS4, COPS7B, COQ3, CORO1A, COX7A2, CPD, CPEB4, CPSF7, CPT1B, CR1L, CR2, CRABP2, CREB1, CREB3L4, CREBRF, CRTAM,
CRTC2, CRY2, CRYBB1, CRYBG2, CSDE1, CSRNP1, CTDNEP1, CTDSP1, CTLA4, CTSB, CTSD, CTSE, CTSW, CTTNBP2NL, CUBN, CUTA, CWC15, CWH43, CXCL10, CXCL11, CXCR2, CXCR6, CYB561D1, CYBA, CYREN,
CYSLTR1, CYTIP, CZIB, DAB2, DAP, DARS2, DBP, DCAF17, DCAF7, DCLK1, DDAH2, DDR1, DDX19B, DDX24, DDX39B, DDX5, DEK, DENND5A, DGAT1, DGKA, DGKG, DHRS13, DIPK1A, DMAC2, DNAAF10,
DNAJB1, DNAJB5, DNAJC5, DNM3, DNM3OS, DNMT1, DNMT3A, DNMT3L, DOCK10, DOT1L, DPAGT1, DPH5, DPH6, DPYSL2, DRC8, DSN1, DTX3L, DTYMK, DUSP12, DUSP22, DUSP28, DVL2, DXO, DYNC1LI1, DYNLT5,
DYRK2, E2F3, EBP, ECE1, ECRG4, EDF1, EEF1D, EEF2KMT, EFNA5, EGR2, EID3, EIF2AK1, EIF2AK4, EIF4E3, EIF4ENIF1, EIF4G3, EIF5A, ELANE, ELF4, ELK3, ELK4, ELMO1, ELMO2, ELOC, ELOVL1,
EMB, EMC9, EML4, EMP1, ENPP4, ENTHD1, ENTPD4, ENY2, EPB41, EPCIP, EPHA1, ERCC1, ERF, ERGIC2, ESF1, ESM1, ESPN, ESRP2, ETFB, ETV3, ETV6, EXOC2, EXT2, EZH2, FAAP20,
FAM107B, FAM114A1, FAM220A, FAM32A, FANCM, FARS2, FARSA, FAS, FASTK, FBXL19, FBXO17, FBXO2, FBXO30, FBXO44, FBXO6, FCMR, FFAR4, FGR, FHIP1B, FHIT, FHL3, FIBP, FIZ1, FKBP1A, FKBP3,
FLNB, FLOT1, FLYWCH1, FNIP1, FOS, FOSL1, FOSL2, FOXP3, FRAT2, FRMD4B, FRMD6, FRMD8, FSCN2, FTH1, FTO, FURIN, FUT4, FXYD4, FYCO1, GABARAP, GABRR3, GADD45A, GADD45B, GADD45G, GALNS,
GALNT3, GALNT6, GALNT7, GATAD2A, GBP1, GBP2, GBP4, GBP5, GBP7, GCNT3, GDF9, GEN1, GFI1, GFPT1, GFRA1, GFUS, GGA1, GIMAP1, GIMAP4, GIMAP5, GIMAP7, GIP, GKAP1, GLG1, GLIPR1,
GLOD4, GMFG, GNA14, GNAI2, GNAQ, GNG8, GNPDA2, GOLGA7, GOT1, GPATCH2, GPATCH4, GPHA2, GPM6B, GPR146, GPR15, GPR18, GPR33, GPR4, GPR65, GPS2, GPX8, GRAMD1A, GRAMD1B, GRAP, GRK2,
GRK4, GRPEL1, GSDMA, GSK3A, GSR, GSTT2, GTF2A2, GYG1, GYPC, GZMB, H1-1, H1-2, H1-6, H2AC11, H2AC12, H2AC15, H2AC20, H2AC25, H2AC4, H2AC6, H2AX, H2BC11, H2BC12, H2BC15, H2BC21,
H2BC26, H2BC27P, H2BC3, H2BC4, H2BP2, H3C1, H3C2, H3C3, H4C1, H4C12, H4C14, H4C2, H4C3, H4C4, H4C9, HABP2, HAPSTR1, HARBI1, HARS2, HEMK1, HES7, HEXIM1, HFE, HIF1A, HLA-A,
HMBS, HMCES, HMCN1, HNRNPF, HNRNPR, HNRNPUL1, HOOK2, HP1BP3, HS2ST1, HSF2, HSF2BP, HSPB6, HTATSF1, HTT, HUWE1, ICAM1, ICOS, ICOSLG, IDH1, IER3, IFI16, IFI27, IFI35, IFIT1, IFITM3,
IFNA1, IFNA2, IFNA4, IFNA5, IFNAR2, IFNG, IFT27, IFT80, IGFBP6, IGSF8, IKBIP, IKBKE, IKZF1, IKZF2, IKZF3, IKZF4, IL10, IL10RA, IL12RB1, IL12RB2, IL13RA1, IL17F, IL17RA, IL18R1, IL18RAP,
IL21, IL23A, IL23R, IL24, IL2RA, IL33R, IL4R, IL6, IL6ST, IL7R, ILRUN, ING5, INO80C, INPP5B, IQSEC2, IRAG2, IRAK2, IRAK4, IRF1, IRF2, IRF4, IRF7, IRF8, IRF9, IRGC,
IRGM, IRX3, ISG20L2, ITGAL, ITIH5, ITPR1, ITPRIPL1, IZUMO4, JAML, JUN, JUNB, JUND, KARS1, KATNB1, KBTBD11, KCNA3, KCNC1, KCNN1, KCNN4, KCNQ5, KCTD13, KDM2B, KDM4D, KDM5A, KDM5C,
KDM6B, KDSR, KHDRBS1, KIAA0586, KIAA1191, KIF3B, KIFC1, KISS1R, KLF7, KLHL5, KLK6, KLRB1, KLRC1, KLRC2, KLRC3, KLRK1, KMO, KMT2A, KMT2B, KNTC1, KPNA6, KPNB1, KREMEN2, KRIT1, KRR1,
L2HGDH, L3MBTL3, LAG3, LAMC1, LCMT1, LCN10, LCN2, LCP1, LCP2, LDHD, LEAP2, LETM2, LETMD1, LFNG, LHX6, LIF, LILRB4, LIM2, LIME1, LIN37, LIPE, LIPH, LIX1, LPP, LPXN,
LRP8, LRRC8C, LSM11, LSM4, LTA, LTB, LTBR, LUC7L, LY9, LYRM4, LYSMD1, LZTS2, MACIR, MAD2L2, MAF, MAFF, MAG, MAGIX, MAGOH, MAGOHB, MAN1A1, MAP1B, MAP3K5, MAP3K8, MAPK14,
MAPK6, MAPKAPK3, MASP2, MATR3, MAX, MAZ, MB, MBD2, MBNL2, MCL1, MCM3, MCMBP, MDC1, MDM4, MED22, MED26, MED29, MEF2C, MEFV, MERTK, MESD, METTL13, METTL21A, METTL4, METTL8,
METTL9, MFHAS1, MGAT1, MIDN, MLLT3, MLLT6, MLXIPL, MMGT1, MMP14, MNT, MOB3A, MOB3C, MORN1, MOV10, MOXD2P, MPLKIP, MPP4, MPZL2, MPZL3, MRM3, MRPL17, MRPL18, MRPL4, MRPL43, MRPL44,
MRPL52, MSH5, MSI1, MSS51, MT4, MTERF4, MTFR2, MTNAP1, MTRES1, MTRF1, MUC1, MVB12A, MVD, MVP, MYC, MYCT1, MYD88, MYL1, MYLIP, MYO1G, MYO3B, MYO5A, MYSM1, MZF1, MZT2A,
NAA16, NAA25, NAA50, NAB2, NABP1, NAMPT, NAPRT, NBR1, NCALD, NCAPH, NCMAP, NDEL1, NDUFA3, NDUFAF5, NDUFB6, NDUFV1, NDUFV2, NECAP1, NEDD4, NEK11, NEK7, NEK8, NELFA, NELFB, NEU3,
NFAT5, NFATC3, NFE2L1, NFIA, NFIL3, NFKB2, NFU1, NFXL1, NGDN, NHERF1, NHP2, NIBAN1, NIPA1, NIPSNAP3A, NKG7, NOD2, NOP14, NPAS4, NQO2, NR1D1, NR2E3, NR5A1, NR6A1, NRAS, NRM,
NSD3, NSF, NSFL1C, NSMCE1, NSRP1, NSUN4, NSUN6, NT5E, NTN5, NUCB1, NUDCD1, NUDT13, NUDT21, NUDT5, NUDT8, NUP153, NUP210, NUP93, NUP98, NUSAP1, NVL, OAF, OAZ1, OBP2A, OGFOD1,
OLR1, OMD, OPA3, OPRM1, OR13C8, OR2V1, ORAI1, ORAI3, OSBPL1A, OSBPL8, OSBPL9, OSCAR, OSGIN2, OSM, OSTN, OTUD1, OTUD4, OVOL2, P2RX3, P2RX4, P2RX6, P2RX7, P2RY12, P4HA3, PABPN1L,
PAGR1, PAIP2, PAK2, PAK6, PAN2, PANK2, PAQR4, PARK7, PARP11, PARP6, PARP9, PASK, PATL2, PBRM1, PCGF5, PCIF1, PCNA, PDCD4, PDE11A, PDE12, PDE6D, PDIA3, PDSS2, PDZK1IP1, PECAM1,
PELO, PER1, PER3, PEX10, PGAM5, PGM2L1, PHACTR1, PHETA1, PHF1, PHF11, PHF12, PHF20, PHF23, PHF5A, PHF6, PHRF1, PICALM, PIGN, PIGX, PIH1D1, PIK3CA, PIK3R5, PIK3R6, PIKFYVE, PIN4,
PIP5KL1, PITHD1, PJA2, PKM, PKP3, PLAC8, PLAGL2, PLEC, PLEKHG2, PLGRKT, PLP2, PLSCR1, PM20D1, PMEPA1, PML, PNISR, PNLDC1, PNO1, PNP, PNPT1, POFUT1, POLD4, POLG2, POLI, POLK,
PON2, POP4, PORCN, PPA1, PPIL2, PPM1K, PPME1, PPP1CB, PPP1R13B, PPP1R15B, PPP1R18, PPP1R3F, PPP2R5B, PPP2R5E, PPP3CC, PPRC1, PRAG1, PRAM1, PRDM15, PRDX2, PRDX6, PRG1, PRICKLE3, PRKCQ, PRLHR,
PRM1, PRM2, PRM3, PROS1, PRP4K, PRPF18, PRPF31, PRPS1, PRR5L, PRRC1, PRRC2A, PRRG4, PRSS12, PRSS58, PRTN3, PSD, PSEN1, PSENEN, PSMA3, PSMB8, PSMB9, PSMC5, PSMD3, PSME1, PSME2,
PTBP3, PTCH1, PTGER4, PTGES2, PTGIR, PTGR2, PTPN2, PTPN6, PTPRE, PTS, PUS7L, PVT1, PXMP2, PYCR3, PYM1, QARS, QRICH1, QRICH2, QTGAL, R3HDM1, R3HDM4, RAB10, RAB19, RAB20, RAB27A,
RAB37, RAB4B, RAB5A, RAB5C, RAB8B, RABGAP1L, RAC2, RAD51B, RANBP2, RAP2A, RAP2B, RAPGEF6, RARA, RASSF4, RASSF5, RBBP6, RBBP8NL, RBBP9, RBFA, RBKS, RBL1, RBM14, RBM15, RBM20, RBM27,
RBM3, RBM4, RBM45, RBPJ, RCAN3, RCHY1, RCOR1, RDM1, REEP3, RELCH, RER1, REXO4, RGS1, RGS3, RHOQ, RHOV, RIBC1, RILPL1, RIOK1, RIOK2, RIOK3, RIOX1, RIOX2, RIPK1, RIPK2,
RMND5B, RNASEH2A, RNF114, RNF145, RNF149, RNF157, RNF166, RNF182, RNF186, RNF222, RNF31, RNF43, RNH1, RNPEPL1, RPGRIP1L, RPL23A, RPL27, RPS25, RPS6KA3, RRP12, RRP1B, RSBN1L, RTBDN, RTKN2, RTL6,
RTRAF, RUFY1, RUFY4, RUNX1, RUNX3, RYBP, S100A10, S1PR1, S1PR2, S1PR3, SAMD4B, SAMHD1, SATB1, SBNO2, SCAF11, SCAND1, SCLY, SCNM1, SCO1, SCRT1, SDC4, SDF2, SDF4, SDHAF2, SDHB,
SEC23B, SEC23IP, SELENOI, SEMA3B, SEMA4A, SEMA4F, SEMA4G, SEMA6B, SEMA7A, SEPHS2, SERPINB6, SERPINB9, SERPINE1, SERPING1, SESN2, SETD1A, SF3A3, SGMS1, SH2B1, SH2B3, SH2D3C, SH3BP1, SH3BP2, SH3BP5, SHISA5,
SHOC2, SIAH2, SIGIRR, SINHCAF, SIRT4, SKAP2, SKIC2, SLA, SLAMF1, SLAMF7, SLAMF8, SLC11A1, SLC12A3, SLC13A1, SLC1A2, SLC1A4, SLC24A5, SLC25A19, SLC25A30, SLC25A33, SLC25A51, SLC26A8, SLC26A9, SLC29A2, SLC2A1,
SLC35D4, SLC35E1, SLC35F5, SLC37A4, SLC39A1, SLC39A10, SLC39A4, SLC39A8, SLC41A1, SLC43A3, SLC4A2, SLC75A1, SLC7A4, SLC7A7, SLC9D1, SLFN12L, SLFN13, SLTM, SLX1B, SMAP2, SMARCD2, SMC1A, SMC3, SMC4, SMC6,
SMCO3, SMG6, SMG7, SMIM3, SMPDL3B, SNAI3, SND1, SNED1, SNF8, SNRNP200, SNRNP35, SNRPA, SNU13, SNX10, SNX25, SOAT2, SOCS1, SOCS3, SOS2, SOX6, SPATA17, SPATA2, SPCS2, SPHK1, SPHK2,
SPIDR, SPRED1, SPRED2, SPSB2, SPTBN2, SREBF1, SREBF2, SRGAP2, SRI, SRM, SRP14, SRRM1, SRSF10, SSMEM1, SSRP1, ST6GALNAC4, ST6GALNAC5, ST7, ST8SIA1, STAG1, STAMBPL1, STAT1, STAT2, STAT3, STAT4,
STAT5A, STAT5B, STAT6, STING1, STK11IP, STN1, STOML1, STX11, STYK1, SUGCT, SUPT4H1, SURF1, SURF2, SURF4, SURF6, SV2A, SYNE1, SYNGAP1, SYT11, TACO1, TADA2B, TAF11, TAF12, TAF4B, TAF5,
TAP1, TAP2, TARDBP, TARS1, TBC1D1, TBC1D14, TBC1D15, TBC1D2, TBC1D25, TBC1D30, TBC1D5, TBX10, TBXAS1, TCAM1P, TCEAL9, TCF3, TCP1, TCTN3, TECPR1, TEDC2, TEFM, TENT2, TERB2, TERF2IP, TES,
TEX12, TEX15, TFPI, TFPT, TG, TGFB1, TGFBR2, TGFBR3, THBS3, THRA, THY1, TIFA, TIMM9, TIMP2, TIPE2, TJP1, TLE3, TLNRD1, TLR6, TM9SF4, TMCO4, TMED10, TMEM106A, TMEM109, TMEM128,
TMEM140, TMEM156, TMEM184B, TMEM192, TMEM201, TMEM209, TMEM219, TMEM253, TMEM278, TMEM33, TMEM51, TMEM52B, TMEM62, TMEM70, TMEM71, TMEM87B, TMEM91, TMOD4, TMTC2, TMTC4, TMUB1, TNF, TNFRSF18, TNFRSF25, TNFRSF4,
TNFRSF8, TNFRSF9, TNFSF10, TNFSF11, TNFSF14, TNFSF8, TNP2, TNRC6B, TNS1, TOM1L2, TONSL, TOPORS, TOR1A, TOR1AIP1, TOR1AIP2, TOR1B, TOR4A, TPD52L2, TPI1, TPST1, TPST2, TPT1, TPT1P1, TPX2, TRAF1,
TRAF2, TRAPPC2L, TRAPPC4, TREML2, TREX1, TRIB2, TRIM16, TRIM17, TRIM2, TRIM21, TRIM27, TRIM39, TRIM46, TRIM5, TRIM69, TRIM71, TRIM9, TRIP4, TRMT10A, TRPM6, TRPS1, TRRAP, TSPYL3, TTBK1, TTC21A,
TTC39B, TTC39C, TTC41P, TTC7A, TTYH3, TUBA8, TUBB2A, TUBGCP5, TULP2, TWNK, TXLNA, TXN2, TXNL4A, TXNRD1, TYK2, UBALD2, UBASH3B, UBB, UBE2F, UBE2L3, UBE2O, UBL7, UBLCP1, UBR1, UBXN11,
UBXN4, UFC1, UGDH, UIMC1, UNC119B, UPK1A, UPK3B, UPK3BL1, UQCRC2, UQCRQ, USF1, USP19, USP21, USP25, USP38, USP5, UTP23, UTS2B, UXT, VAMP3, VAT1, VCF1, VDAC2, VGF, VGLL4,
VIM, VIRMA, VMP1, VPS28, VPS37B, VPS54, VRK1, VRK3, VWA3B, VWA5A, WARS1, WARS2, WASL, WBP11, WDFY1, WDR1, WDR36, WDR44, WDR48, WHR1, WNT1, WNT10B, XPO1, XRCC6, YPEL1,
ZAP70, ZBP1, ZBTB1, ZBTB21, ZBTB25, ZBTB32, ZC3HAV1, ZDHHC20, ZEB1, ZFAND5, ZFAND6, ZFP1, ZFP36, ZFP36L1, ZFP62, ZFYVE26, ZGPAT, ZNF169, ZNF219, ZNF287, ZNF292, ZNF317, ZNF346, ZNF414, ZNF43,
ZNF473, ZNF507, ZNF524, ZNF565, ZNF585A, ZNF595, ZNF639, ZNF839, ZNF865, ZNF93, ZNRF1, ZPBP2

Gene list: STAT4-19710469-TH1 cell mouse-mouse
Study: PMID:19710469
